Organism: Rattus norvegicus
Source: miEAA, miRTarBase mature

microRNAs (1):
- rno-miR-29b-3p

microRNA set: Col16a1
